# positive regulation of vascular wound healing (GO:0035470)

Organism: Rattus norvegicus
Source: miEAA, GO Annotations indirect mature

microRNAs (2):
rno-miR-206-3p, rno-miR-433-3p
